Transcription factor: ZNF518A (zinc finger protein 518A)
Species: Homo sapiens
Database: TransmiR v3, ChIP-seq

Level 1: binding at a predicted promoter (30):
hsa-mir-10394 hsa-mir-12119 hsa-mir-12130 hsa-mir-12136 hsa-mir-1291 hsa-mir-1302-10 hsa-mir-193b hsa-mir-197 hsa-mir-21 hsa-mir-3127 hsa-mir-3145 hsa-mir-365a hsa-mir-3660 hsa-mir-3928 hsa-mir-4491 hsa-mir-4638 hsa-mir-4678 hsa-mir-4690 hsa-mir-4727 hsa-mir-4728 hsa-mir-4754 hsa-mir-548f-3 hsa-mir-5687 hsa-mir-5692c-2 hsa-mir-628
hsa-mir-6505 hsa-mir-6741 hsa-mir-6796 hsa-mir-6842 hsa-mir-6851

Level 2: binding at a promoter supported by high-throughput data (48):
- hsa-mir-544b
- hsa-mir-3160-1
- hsa-mir-562
- hsa-mir-4779
- hsa-mir-6516
- hsa-mir-5091
- hsa-mir-320a
- hsa-mir-1307
- hsa-mir-5089
- hsa-mir-6758
- hsa-mir-3158-1
- hsa-mir-4515
- hsa-mir-1236
- hsa-mir-6834
- hsa-mir-611
- hsa-mir-4533
- hsa-mir-598
- hsa-mir-6859-3
- hsa-mir-3126
- hsa-mir-3656
- hsa-mir-186
- hsa-mir-627
- hsa-mir-6816
- hsa-mir-1285-1
- hsa-mir-5094
- hsa-mir-3157
- hsa-mir-5009
- hsa-mir-6885
- hsa-mir-6847
- hsa-mir-4723
- hsa-mir-3607
- hsa-mir-6735
- hsa-mir-4448
- hsa-mir-6790
- hsa-mir-548ar
- hsa-mir-548ag-2
- hsa-mir-6797
- hsa-mir-761
- hsa-mir-5697
- hsa-mir-4730
- hsa-mir-2277
- hsa-mir-6869
- hsa-mir-646
- hsa-mir-6873
- hsa-mir-3655
- hsa-mir-6781
- hsa-mir-6812
- hsa-mir-6878
